Organism: Homo sapiens
Source: Harmonizome dataset Pathway Commons Protein-Protein Interactions
Set type: interacting protein
Association: protein-protein associations from low-throughput or high-throughput protein-protein interaction data
Measurement: association by data aggregation

Genes (19):
SMARCC1, HDAC1, SIN3A, PRKACA, SMARCE1, CREBBP, SMARCA4, CSNK2A2, UBA52, FLI1, UBC, RPS27A, ARID1A, SMARCB1, CSNK2A1, SMARCC2, EP300, SMARCD1, GTF2H1

Gene set: KLF1
Kruppel-like factor 1 (erythroid). This gene encodes a hematopoietic-specific transcription factor that induces high-level expression of adult beta-globin and other erythroid genes. The zinc-finger protein binds to the DNA sequence CCACACCCT found in the beta hemoglobin promoter. Heterozygous loss-of-function mutations in this gene result in the dominant In(Lu) blood phenotype. [provided by RefSeq, Oct 2009] (NCBI Entrez Gene Database, 10661)
Link: http://www.ncbi.nlm.nih.gov/gene/10661
